coronary vein morphogenesis
Canis lupus familiaris, Gene Ontology annotations

The process in which the anatomical structures of veins of the heart are generated and organized.

Identifier: GO:0003169
Parent terms: is a venous blood vessel morphogenesis; is a coronary vasculature morphogenesis
Aspect: biological process
Evidence codes: IEA electronic annotation

Genes annotated directly (1):
- NOTCH1 (notch receptor 1): involved in, IEA
